ZNF90P3
Homo sapiens, miEAA, NPInter mature

microRNAs (3):
- hsa-miR-34a-3p
- hsa-miR-152-3p
- hsa-miR-135b-5p
